# familial hemophagocytic lymphohistiocytosis 4

Organism: Mus musculus
Source: Rat Genome Database disease ontology annotations
Evidence codes: IAGP association of genotype and phenotype; ISO sequence orthology

A hemophagocytic lymphohistiocytosis that has material basis in an autosomal recessive mutation of the STX11 gene on chromosome 6q24.2.

Genes annotated directly (1):
- Stx11 (syntaxin 11): IAGP from MouseDO; ISO from CTD; ISO from OMIM; 1 more

Identifier: DOID:0110924
Synonyms: FHL4; HLH4; HPLH4; STX11-RELATED CONDITION
Parent terms: is a autosomal recessive disease; is a Familial Hemophagocytic Lymphohistiocytoses
